Organism: Rattus norvegicus
Source: Gene Ontology annotations
Aspect: biological process
Evidence codes: IEA electronic annotation; ISO sequence orthology

Genes annotated directly (1):
- Itgav (integrin subunit alpha V): involved in, IEA; ISO

GO term: negative regulation of entry of bacterium into host cell
Any process that stops, prevents or reduces the frequency, rate or extent of entry of bacterium into host cell.
Identifier: GO:2000536
Synonyms: negative regulation of bacterial entry into host cell; negative regulation of invasion of bacteria into host cell
Parent terms: is a negative regulation of biological process; is a regulation of entry of bacterium into host cell
Regulates: negatively regulates entry of bacterium into host cell
